regulation of cell cycle G2/M phase transition
Mus musculus, miEAA, miRPathDB GO Biological process mature

microRNAs (3):
mmu-miR-1a-3p, mmu-miR-206-3p, mmu-miR-222-3p
